Organism: Homo sapiens
Source: Harmonizome dataset Pathway Commons Protein-Protein Interactions
Set type: interacting protein
Association: protein-protein associations from low-throughput or high-throughput protein-protein interaction data
Measurement: association by data aggregation

Genes (17):
- C1S (complement C1s)
- EDA2R (ectodysplasin A2 receptor)
- C4B (complement C4B (Chido/Rodgers blood group))
- C1QA (complement C1q A chain)
- EED (embryonic ectoderm development)
- LRP1 (LDL receptor related protein 1)
- HRG (histidine rich glycoprotein)
- C1R (complement C1r)
- PTX3 (pentraxin 3)
- FN1 (fibronectin 1)
- RELA (RELA proto-oncogene, NF-kB subunit)
- C2 (complement C2)
- CRP (C-reactive protein)
- MYOC (myocilin)
- DEFA1 (defensin alpha 1)
- C4A (complement C4A (Chido/Rodgers blood group))
- C1QC (complement C1q C chain)

Gene list: C1QB
complement component 1, q subcomponent, B chain. This gene encodes a major constituent of the human complement subcomponent C1q. C1q associates with C1r and C1s in order to yield the first component of the serum complement system. Deficiency of C1q has been associated with lupus erythematosus and glomerulonephritis. C1q is composed of 18 polypeptide chains: six A-chains, six B-chains, and six C-chains. Each chain contains a collagen-like region located near the N terminus and a C-terminal globular region. The A-, B-, and C-chains are arranged in the order A-C-B on chromosome 1. This gene encodes the B-chain polypeptide of human complement subcomponent C1q [provided by RefSeq, Jul 2008] (NCBI Entrez Gene Database, 713)
Link: http://www.ncbi.nlm.nih.gov/gene/713
